Organism: Homo sapiens
Source: Harmonizome dataset HMDB Metabolites of Enzymes
Set type: metabolite
Association: protein-metabolite associations by manual literature curation
Measurement: association by literature curation

Genes (80):
ATP8A1, PREX1, PITPNC1, PLCE1, PIK3CA, INPP5D, PIGX, PIGV, CAVIN2, PIGH, PLTP, PIGF, PIK3CB, PLCZ1, PITPNB, PIGW, PLCXD2, PLCG2, PLCD4, ATP10D, PIGG, PIGB, PIGT, PTDSS1, PITPNA,
PTEN, PLCD1, PITPNM2, PIP4P2, PIK3C3, PLSCR3, PLSCR5, ATP11A, PLCB2, PIGM, PLCH2, PLCH1, ATP8B3, PLEKHA8, PIGL, ATP10B, PIGZ, PITPNM3, ATP10A, PITPNM1, PLCB1, PLCG1, PLSCR1, PIGU, PLCB3,
PLCXD3, PLCXD1, PLSCR4, ATP11C, ATP8B4, PIGQ, ATP9A, ATP8A2, ASAP1, PLSCR2, PIGC, INPPL1, PLCB4, ATP8B1, PIGY, ACAP1, PLCD3, PIGA, PIK3CD, PLA1A, ATP11B, ATP8B2, PIGO, PIGN, TPTE2,
PISD, PIP4P1, PTDSS2, PIK3CG, PIGS

Gene list: PIP(18:1(9Z)/18:2(9Z,12Z))
Link: http://www.hmdb.ca/metabolites/HMDB09976
